Organism: Mus musculus
Source: Enrichr library ESCAPE
Set type: gene sets from embryonic stem cell studies: binding targets, perturbation responses, interactions and screen hits
Resource: http://www.maayanlab.net/ESCAPE/

Genes (1932):
1110006O24Rik, 1700009J07Rik, 1700010I14Rik, 1700012A03Rik, 1700012B07Rik, 1700018A14Rik, 1700025C18Rik, 1700054K19Rik, 1700069L16Rik, 1700071K01Rik, 1700096K18Rik, 1700108J01Rik, 1700125H03Rik, 2310001K24Rik, 2510039O18Rik, 2610028E06Rik, 2900052N01Rik, 40969, 40972, 40973, 40977, 40979, 41156, 41163, 4930404I05Rik,
4930425K10Rik, 4930429B21Rik, 4930471G03Rik, 4930488L21Rik, 4930503L19Rik, 4930515G16Rik, 4930567H12Rik, 4930584F24Rik, 4930592I03Rik, 4932435O22Rik, 4933400F21Rik, 4933402J07Rik, 4933406K04Rik, 4933407L21Rik, 4933427D06Rik, 5031425F14Rik, 6530411M01Rik, 9530059O14Rik, A430005L14Rik, A830018L16Rik, A930011G23Rik, A930015D03Rik, Aadacl4, Aagab, Aamp,
Abat, Abca13, Abca16, Abcb4, Abcb6, Abcc10, Abcc12, Abcc4, Abcc8, Abcd2, Abhd4, Abhd5, Acaa1b, Acap3, Acbd6, Accsl, Acsbg2, Acsbg3, Acsl6, Acta1, Actl6b, Actn2, Actrt2, Acvr2a, Acvr2b,
Adad2, Adam5, Adamts20, Adamts4, Adcy3, Adcy4, Adcyap1, Adcyap1r1, Adgra1, Adgrb1, Adgrg3, Adra2c, Adrb1, Adrb3, Afap1l1, Aff1, Agap2, Agap3, Ago1, Agpat5, Agtpbp1, Ahdc1, Ahi1, AI414108, AI593442,
AI607873, Ajap1, Akain1, Akt3, Aldh1a7, Aldoart2, Alk, Alkbh4, Amer3, Amn, Amn1, Ampd3, Amy2b, Angpt4, Angptl3, Angptl6, Angptl7, Ank1, Ankar, Ankhd1, Ankk1, Ankle2, Ankrd13b, Ankrd17, Ankrd33b,
Ankrd34c, Ankrd42, Ankrd6, Ano4, Ano8, Dao, Ap1g2, Ap2m1, Ap3b2, Api5, Apon, Aprt, Aqp11, Arap3, Arfgap2, Arhgap22, Arhgap25, Arhgef11, Arhgef16, Arhgef38, Arid1a, Arid1b, Arid5a, Ark2c, Arl14ep,
Arl4c, Arl5a, Arl6ip4, Armc5, Armc8, Armh4, Arpc1a, Arrdc4, Asb18, Asgr1, Asic1, Asic2, Asic3, Asns, Aspg, Asphd1, Astn2, Asxl1, Atf3, Atp1a3, Atp2b2, Atp6v0a1, Atp6v1b2, Atp6v1e2, Atxn7l1,
Atxn7l2, AU040320, Aym1, B3gat1, B3gnt2, B3gnt6, B4galnt2, B4galt6, Bace2, Banf2, Barhl1, Barhl2, BC017612, BC017647, BC022687, BC048403, BC051142, BC055111, BC057022, Bcan, Bcl3, Bdnf, Begain, Bend3, Best2,
Bex2, Bhlha9, Bhlhe23, Bicdl1, Bicra, Bid, Birc7, Bloc1s4, Bmal1, Bpifa3, Brcc3dc, Brd1, Brinp2, Brsk2, Bsn, Bsx, Btaf1, Btbd19, Btnl2, C130026L21Rik, C1d, C1qa, C1ql2, C1ql3, C2cd2,
C2cd5, C77370, C85492, Ca10, Ca3, Ca4, Ca8, Cabp7, Cacna1a, Hpca, Cacna1b, Cacna1e, Cacna1i, Cacna2d2, Cacna2d3, Cacna2d4, Cacng1, Cacng2, Cacng3, Cacng4, Cacng5, Cadm2, Cadm3, Cadps, Calb1, Calcb,
Calm1, Calm2, Caln1, Camk2a, Camk2b, Camk2n1, Camk2n2, Camkmt, Camsap3, Camta1, Cand1, Capn13, Capn15, Carmil2, Carmil3, Cars1, Cartpt, Casc3, Casd1, Catsperg2, Cavin2, Cbfa2t3, Cbln3, Cbln4, Cbs,
Ccdc158, Ccdc178, Ccdc182, Ccdc27, Ccdc70, Ccdc92b, Ccer2, Ccl17, Ccl2, Ccna1, Ccnb2, Ccnc, Ccnl1, Ccnq, Ccsap, Cd1d1, Cd2, Cd300a, Cd300e, Cd300ld3, Cd82, Cd86, Cdc42ep1, Cdc42ep5, Cdc42se2,
Cdcp3, Cdh2, Cdh22, Cdh4, Cdhr3, Cdk5r1, Cdk5r2, Cdk8, Cdkn1c, Cdkn2b, Cela2a, Celf3, Celf4, Celf5, Celf6, Celsr3, Cemip, Cenatac, Cep131, Cep68, Cep70, Ces1g, Ces5a, Cfap298, Cfap65,
Cggbp1, Chat, Chchd3, Chd5, Chd6, Chdh, Chga, Chgb, Chic1, Chka, Chrd, Chrm2, Chrm4, Chrna2, Chrna3, Chrna7, Chrnb2, Chst1, Chst8, Cibar2, Cidea, Ciita, Cimap1c, Cinp, Ciroz,
CK137956, Ckmt1, Clec4n, Clip2, Clip3, Clstn1, Clvs1, Cmklr1, Cmtr2, Cnga3, Cnnm1, Cnnm4, Cnrip1, Cntn2, Cntnap4, Cntnap5a, Cntnap5b, Cntnap5c, Coa6, Col11a2, Col16a1, Col18a1, Col22a1, Col28a1, Col4a1,
Col5a3, Col6a6, Col8a1, Col9a2, Copz2, Coq5, Coro2a, Coxfa4l3, Cpe, Cpeb1, Cplx1, Cplx2, Cplx3, Cpne4, Cpne5, Cpne9, Cpt1b, Cpxm1, Cpz, Cracd, Cradd, Creg2, Creld2, Crh, Crhr1,
Crhr2, Crip2, Crmp1, Crtac1, Crtc1, Cryba2, Csf3r, Csnk1e, Ctbp1, Ctdspl, Ctnna2, Ctnnb1, Ctnnbl1, Ctnnd2, Ctxn2, Cul9, Cux2, Cxcl11, Cxxc5, Cyb5r4, Cyb5rl, Cyc1, Cyp11a1, Cyp1a2, Cyp1b1,
Cyp26b1, Cyp2s1, Cyp3a25, Cyp46a1, Cyp4f14, Cyp4f15, Cyp51, Cyria, Cystm1, Cyyr1, D17H6S53E, D330041H03Rik, Dact3, Dapk1, DBC1, Dbndd2, Dcaf8, Dcstamp, Dcun1d4, Dcx, Ddx20, DEAR1, Def6, Degs1l, Dgkg,
Dglucy, Dhrs3, Dhrs7, Hrh2, Diablo, Diras1, Diras2, Disp2, Disp3, Dlgap2, Dlgap3, Dlgap4, Dmrtb1, Dnah9, Dnajb5, Dnajc17, Dnajc6, Dner, Dnm1, Dnm3, Dnmbp, Dnmt3a, Dock2, Dok5, Dop1b,
Dot1l, Dph2, Dpp6, Dppa3, Dpysl4, Dpysl5, Dr1, Drc5, Drd2, Drd3, Drd5, Drgx, Dscam, Dync2i2, Dynll2, Dyrk1a, Dyrk3, Dytn, E2f2, E2f7, Ece1, Ecel1, Edn2, Efcab14, Efcab6,
Efna2, Efna5, Efnb3, Egr4, Eid2, Eid3, Eif2ak3, Eif3d, Eif3m, Eipr1, Elavl2, Elavl3, Elfn1, Elfn2, Elmo1, Elmod1, Eloa, Elovl2, Emx1, Endov, Engase, Enho, Enox1, Hlf, Epc2,
Epha10, Epha4, Ephb1, Ephx3, Erc2, Ercc6, Erg, Erich1, Erich3, Erich4, Ero1b, Esp23, Esyt1, Esyt3, Evc, Extl1, Extl3, Eya2, F5, Fa2h, Fabp6, Fads1, Fads6, Fam114a2, Fam151a,
Fam161a, Fam163b, Fam170a, Fam193b, Fam219a, Fam236f, Fam78b, Fbll1, Fbln2, Fbxl16, Fbxl18, Fbxl5, Fbxo31, Fbxo41, Fbxw11, Fcgr1, Ferd3l, Fgd2, Fgf18, Fgfr4, Fgg, Fig4, Fis1, Flrt1, Fmn2,
Fnbp1l, Fndc1, Fosb, Foxb1, Foxe1, Foxi2, Foxn4, Foxo6, Frey1, Frmd4a, Frmd5, Fstl5, Ftl2-ps, Fxn, Fxyd4, Fxyd6, Fzd4, G3bp1, G530011O06Rik, G6B, Gabarapl2, Gabbr2, Gabra2, Gabrb3, Gabrd,
Gabrg2, Gad1, Gad2, Galnt10, Galnt13, Galnt9, Galr1, Gan, Gas2l2, Gata2, Gbx1, Gcc1, Gclc, Gdap1, Gdap1l1, Gfi1b, Ghsr, Gja1, Gja10, Gjd2os, Gldn, Gli3, Glra1, Glra2, Glra3,
Glra4, Glt1d1, Cycs, Gm10069, Gm10857, Gm11426, Gm11696, Gm13547, Gm15348, Gm21978, Gm4792, Gm4894, Gm5114, Gm525, Gm5779, Gm6402, Gm6498, Gm6994, Gm7609, Gm839, Gmcl1, Gmeb2, Gna15, Gnao1, Gng2,
Gng4, Gnptg, Gns, Golga7b, Golgb1, Golm1, Gp5, Gpatch1, Gpatch2l, Gpatch3, Gpihbp1, Gpld1, Gpr107, Gpr12, Gpr139, Gpr149, Gpr153, Gpr158, Gpr19, Gpr26, Gpr3, Gpr6, Gprin1, Gps2, Gramd1a,
Grb10, Gria2, Grid1, Grid2ip, Grik2, Grin1, Grin2c, Grin3a, Grin3b, Grip2, Gripap1, Grm1, Grm2, Grm4, Grm5, Grpel1, Gsdme, Gsg1l, Gstt1, Gsx1, Gtf3a, Gtf3c4, Gtpbp8, Gtsf1l, Gucy1b2,
Gucy2d, Gxylt1, Gyg1, H1f4, H2-D1, H2-K2, H2-T10, H2-T23, H6pd, Hacd1, Hace1, Haghl, Hapln2, Hapstr1, Hcn1, Hcn2, Hcn3, Hcn4, Herc1, Hes1, Hes2, Hes3, Hhatl, Hid1, Hip1r,
Hirip3, Hivep3, Hkdc1, Hlcs, Hlx, Hmgb4, Hmgn2, Hnf1a, Hnf4a, Hnrnpa3, Hnrnpd, Hnrnph1, Homer2, Hopx, Hormad2, Hoxc4, Hpd, Hrh3, Hs3st2, Hs3st3b1, Hsbp1, Hspa9, Htr1a, Htr3a, Htr5a,
Htr6, Id4, Idh2, Ifi27l2b, Ifi30, Ifnar2, Ifnl2, Ift27, Igdcc4, Igfals, Igfbpl1, Iglon5, Igsf10, Igsf21, Igsf9b, Il10rb, Il12rb1, Il17ra, Il17rd, Il20ra, Il31ra, Il4, Ina, Inhbb, Insm1,
Insm2, Insyn2a, Ipmk, Ipo5, Iqcf5, Iqsec1, Iqsec3, Irak2, Irf2bp2, Irf4, Irs1, Isx, Itgb3bp, Itpr2, Itprid1, Jade2, Jag2, Jakmip1, Jph3, Kalrn, Katna1, Katnb1, Kazald1, Kcna3, Kcna4,
Kcnab2, Kcnb1, Kcnc1, Kcnc3, Kcnd3, Kcng1, Kcnh2, Kcnh3, Kcnh4, Kcnh6, Kcnh7, Kcnip1, Kcnip2, Kcnj5, Kcnj6, Kcnk12, Kcnk5, Kcnk9, Kcnmb2, Kcnn2, Kcnq2, Kcnq3, Kcns2, Kcnt1, Kctd15,
Kdm4c, Kdm7a, Khdrbs3, Kif26a, Kif26b, Kif5a, Kif5c, Kiz, Klc1, Klf7, Klhdc8a, Klhl42, Klhl7, Klk15, Mafa, Kmt2a, Kmt5b, Kmt5c, Kncn, Knop1, Kpnb1, Kras, Krcc1, Krt10, Krt14,
Krt77, Krt86, Krtap10-24, Krtap6-5, Ky, Kynu, L1cam, L1td1, Lamp5, Lars2, Lce1b, Lclat1, Ldb1, Ldlrad3, Ldlrad4, Lemd1, Lemd2, Letm2, Letmd1, Lgals3, Lgalsl, Lgr5, Lgr6, Lhfpl4, Lhfpl5,
Lhx1os, Lhx2, Lhx3, Lhx4, Lhx5, Lin28a, Lin28b, Lin54, Lingo1, Lmo1, Lmo3, LOC100043315, LOC100045653, LOC100302688, LOC100502831, LOC100503962, LOC100504323, Lonp2, Loxhd1, Loxl4, Lpar1, Lpar3, Lpin1, Lrch2, Lrcol1,
Lrfn2, Lrfn3, Lrit2, Lrp1, Lrp11, Lrp3, Lrpprc, Lrrc15, Lrrc23, Lrrc24, Lrrc27, Lrrc38, Lrrc4, Lrrc4b, Lrrc61, Lrrc9, Lrrn2, Lrrtm3, Lrtm2, Lsm5, Ly6h, Lypd11, Lypd5, Lzts2, Macroh2a3,
Madd, Magea4, Majin, Mamdc2, Man2a2, Man2b2, Manba, Maneal, Map1b, Map3k9, Map4k5, Map9, Mapk11, Mapk8ip1, Mapk8ip2, Mapkap1, Mapkapk5, Mapre3, Marco, Mast1, Mat2b, Matcap1, Mc3r, Mchr1, Mcmbp,
Mdga1, Mdga2, Mdk, Med10, Med11, Med18, Med27, Med28, Medag, Mei1, Meikin, Meis3, Melk, Mettl21a, Mettl21c, Mex3b, Mfap3, Mfng, Mgat3, Mgat5b, Mims2, MIR1186B, Mir1190, Mir1192, MIR1196,
Mir1249, Mir124a-1, Mir124a-3, Mir129-1, Mir129-2, Mir132, Mir133a-2, Mir137, Mir138-1, Mir139, MIR193, Mir1932, Mir1945, Mir1948, Mir1963, Mir1971, Mir199b, Mir212, Mir26a-2, Mir298, Mir29a, Mir3066, Mir3067, Mir3085, Mir30d,
Mir3108, Mir341, Mir346, Mir350, Mir468, Mir488, Mir499, Mir592, Mir598, Mir671, Mir690, Mir7-2, Mir708, Mir709, Mir744, Mir7b, Mir874, Mir879, Mir9-1, Mir9-3, Mirlet7b, Mirt1, Misp, Mkln1, Mknk1,
Mkrn1, Mkrn2, Mmp24, Mms22l, Mn1, Mob3c, Mobp, Mon1b, Morc3, Mpped1, Mrap2, Mrgpre, Mrln, Mrm1, Mroh7, Mrps33, Msl1, Msmb, Mtbp, Mtcl1, Mtcl3, Mterf2, Mterf4, Mtfr2, Mtss2,
Mycn, Myd88, Myg1, Myh3, Myh7, Mylk2, Myo18b, Myo1a, Myo3b, Myod1, Myt1, Myt1l, N4bp1, Naa30, Nabp2, Nacad, Nadk, Nagpa, Naip2, Nalf1, Nanog, Napb, Nav1, Nav2, Ncam2,
Ncan, Ncoa1, Ncoa3, Ndufa5, Ndufb3, Nectin1, Nedd4l, Nefh, Nefl, Nefm, Nek11, Nek4, Nell2, Neto1, Neurod1, Neurod2, Neurod4, Neurog3, Nfasc, Nfkb2, Nfkbid, Ngdn, Nhej1, Niban2, Nkx2-5,
Nlrc5, Nlrp6, Nlrp9a, Nme1, Nme7, Nmnat2, Nmnat3, Nmral1, Nms, Noa1, Noct, Arc, Nos1, Nos2, Nova2, Nox4, Npas1, Npas4, Npdc1, Npm2, Nppa, Nppb, Nptx1, Nptx2, Nptxr,
Nr2e1, Nr2f1, Nr4a1, Nrcam, Nrg1, Nrg2, Nrsn1, Nrxn1, Nrxn2, Nrxn3, Nsf, Nsg1, Nsmce3, Nsun2, Nsun3, Nsun7, Ntn1, Ntrk2, Ntrk3, Ntsr2, Nudt16l2, Nwd1, Nwd2, Nxph1, Nxph2,
Nxph3, Nxph4, Nyap2, Oas1d, Ogdh, Ogdhl, Olfm1, Olfm3, Olfml2a, Olfml3, Olig3, Omg, Onecut1, Onecut2, Opa3, Opalin, Opcml, Oprm1, Or13a25, Or13c7, Or13c7e, Or13l2, Or13p8, Or1b1, Or1e1,
Or1e16, Or1e19, Or1e1c, Id3, Or2aa1, Or2z8, Or2z9, Or4d1, Or5ac19, Or6z3, Or7c19, Or8d2b, Or8s5, Or9k2b, Osbp2, Osbpl5, Osbpl7, Otoa, Otop3, Otp, Otud7a, Otulin, Otulinl, P4htm, Pabpc1,
Padi6, Paf1, Pah, Palm3, Papln, Papola, Paqr4, Parp14, Pax2, Pax4, Pax5, Pax7, Pax8, Paxbp1, Paxip1, Pcbd1, Pcbp3, Pcdh1, Pcdh15, Pcdh17, Pcdh8, Pcdh9, Pcdha2, Pcdha4b, Pcdhac1,
Pcdhb1, Pclo, Pcsk1, Pcsk2, Pdcd6ip, Pde2a, Pde6c, Pdgfrl, Pdyn, Pdzd7, Pdzk1ip1, Pebp1, Pex5l, Pfn3, Pgbd5, Pgpep1l, Pgr, Phactr3, Pheta1, Phf12, Phf2, Phf21b, Phyhipl, Pias3, Pigs,
Pigv, Pik3r4, Pim1, Pisd, Pitpnm3, Piwil1, Pkd1l2, Pla2g4b, Pla2g6, Pla2g7, Plat, Plcd4, Plce1, Plch2, Plcxd3, Pldi, Plekhf2, Plod3, Plppr1, Plppr5, Plrg1, Pmaip1, Pnma2, Pnpla3, Poc1b,
Pole4, Rbp7, Polr2i, Pomc, Pou2f2, Pou2f3, Pou3f1, Pou4f1, Pou4f2, Pou4f3, Ppargc1b, Ppfia3, Ppm1d, Ppm1e, Ppm1h, Ppm1l, Ppme1, Ppp1r13l, Ppp1r14c, Ppp1r26, Ppp2r2b, Ppp2r2c, Ppp2r5a, Ppp2r5c, Ppp3ca,
Ppp4r4, Prdm11, Prdm12, Prdm13, Prdm2, Prex1, Prima1, Prkab1, Prkar2a, Prkcz, Prkra, Prlr, Prm1, Prmt8, Prnd, Proc, Prodh2, Prom2, Prorp, Prph2, Prr5l, Prrc2c, Prss27, Prss52, Prune2,
Psapl1, Psd, Psd2, Psg29, Psmb1, Psmb2, Psmd7, Psmg4, Ptch1, Pten, Ptf1a, Ptger3, Pthlh, Ptpn1, Ptpn20, Ptprn, Ptprn2, Ptprt, Pudp, Pura, Pus3, Pwwp4d, Qpctl, Qprt, Qrfpr,
Qsox2, Qtrt1, Rab11a, Rab11fip4, Rab28, Rab39a, Rab3c, Rab3d, Rab7, Rab7b, Rabac1, Rabep2, Rad18, Rad52, Ramp2, Rap1gap, Rap1gap2, Rap2a, Rapgef1, Raph1, Rasgef1a, Rasgef1c, Rasl10b, Rbfa, Rbfox3,
Rbm15b, Rbmxl2, Rbpms2, Rdh13, Rdh18-ps, Reep2, Reg3b, Rell2, Reln, Rerg, Resp18, Rest, Rev1, Rfng, Rfx4, Rfxap, Rgr, Rgs20, Rgs7, Rhbdd1, Rhbdf1, Rhbdl3, Rhoc, Ric3, Rimbp2,
Rims2, Rims3, Rims4, Riok2, Rmdn3, Rmnd5b, Rnf114, Rnf125, Rnf167, Rnf7, Ropn1l, Rora, Rpgrip1, Rph3a, Rpia, Rpl11, Rpl17, Rpl38, Rplp1, Rpp25l, Rprml, Rps10, Rps6ka1, Rps6ka2, Rrm2b,
Rsf1, Rtbdn, Rtn2, Rtn4r, Rtn4rl2, Rtp1, Rtp3, Rundc3a, Rxfp3, Rxra, Rybp, Ryr1, Cabp1, S1pr1, S1pr4, Sack1c, Sack1d, Sap30, Sar1a, Sardh, Sarm1, Satb1, Saxo2, Saysd1, Sbf2,
Sbk1, Scamp5, Scap, Scarb1, Scarna17, Scarna3a, Scart1, Scel, Scg2, Scg3, Scg5, Scgb1b24, Scgn, Scn10a, Scn2a, Scn3b, Scn5a, Scn8a, Scnn1g, Scrt1, Scrt2, Tdh, Sdsl, Sec14l1, Sec14l3, Sec14l5,
Sec16b, Sec22a, Secisbp2l, Selenok, Selplg, Sema3e, Sema4f, Sema6a, Senp2, Sepsecs, Sergef, Serp2, Serpina10, Serpinb1b, Spic, Serpine3, Sertad4, Sesn1, Setd4, Sez6, Sez6l, Sf3a3, Sfn, Sfxn4, Sgcb,
Sgcz, Sgo2b, Sgsm1, Sh2b2, Sh3bp5l, Sh3rf3, Shank1, Shank2, Shc3, Shcbp1, Shfl, Shisa7, Shisal1, Shkbp1, Shox2, Siglec15, SIGLEC5, Sik1, Sik2, Sipa1l3, Sirt7, Six6, Ska1, Skor1, Skor2,
Slc12a5, Slc12a7, Slc13a3, Slc15a4, Slc16a5, Slc17a6, Slc1a1, Slc1a2, Slc1a7, Slc22a12, Slc22a16, Slc23a4, Slc24a2, Slc25a21, Slc25a26, Slc25a33, Slc25a35, Slc26a3, Slc26a4, Slc26a5, Slc26a9, Slc28a3, Slc29a1, Slc29a4, Slc2a8,
Slc2a9, Slc31a2, Slc32a1, Slc33a2, Slc35f4, Slc35g2, Slc39a3, Slc5a11, Slc5a5, Slc60a2-ps2, Slc6a11, Slc6a17, Slc6a18, Slc6a5, Slc7a10, Slc7a14, Slc8a2, Slc9a9, Slco5a1, Slf2, Slit1, Slitrk1, Slk, Smad7, Smarcd1,
Smim14, Smim17, Smim23, Smim5, Smok4a, Smpd3, Smpx, Snap25, Snapc5, Sncb, Snhg11, Snrk, Sntg1, Sntg2, Snx1, Snx29, Snx33, Sod3, Sorbs1, Sorcs1, Sorcs3, Sorl1, Sox1, Sox1ot, Sox21,
Sox4, Sp140l1, Spaca3, Spata19, Spata2, Spata24, Spata32, Spats1, Spc24, Spdef, Spdya, Speer4a1, Speer4b, Spire2, Spmip5, Spmip6, Spns2, Spock1, Sppl2c, Spred3, Spsb1, Srcin1, Srm, Srrm3, Srrm4,
Srrm4os, Sst, Sstr3, Ssxb3, St18, St3gal3, St6galnac5, St8sia3, St8sia5, Stac, Stambp, Stard13, Stk17b, Stk38, Stmn2, Stmn3, Stra6l, Stx17, Stx1a, Stxbp1, Stxbp5l, Suclg1, Suds3, Sugp2, Sult4a1,
Svop, Swap70, Swsap1, Swt1, Sybu, Sycp2, Syk, Syn1, Syn2, Syndig1l, Syp, Syt14, Syt17, Syt2, Syt3, Syt4, Syt6, Syt7, Syt9, Tac4, Tacr1, Tada1, Taf1b, Taf7l2, Tafa2,
Tas1r3, Tasp1, Tbc1d14, Tbc1d21, Tbc1d22a, Tbc1d30, Tbc1d5, Tbcd, Tbcel, Tbkbp1, Tbx15, Tbx19, Tbx20, Tbx21, Tbxas1, Tcea3, Tcerg1l, Tcf19, Tcf20, Tcf23, Tcf4, Tcl1, Tdrg1, Tedc2, Tent4a,
Tent4b, Tent5c, Tent5d, Tepsin, Tex101, Tex36, Tfap2d, Tgm4, Tha1, Thoc5, Thy1, Tial1, Tigd3, Tjp1, Tlcd3b, Tlcd4, Tll2, Tlr9, Tm9sf3, Tmcc1, Tmed9, Tmeff1, Tmem106a, Tmem114, Tmem115,
Tmem120a, Tmem121, Tmem121b, Tmem126a, Tmem128, Tmem131, Tmem132b, Tmem132c, Tmem132e, Tmem145, Tmem150c, Tmem154, Tmem178b, Tmem179, Tmem198, Tmem200a, Tmem220, Tmem229a, Tmem229b, Tmem233, Tmem253, Tmem255b, Tmem260, TMEM28, Tmem41a,
Tmem43, Tmem63c, Tmem74b, Tmem86b, Tmod4, Tmprss13, Tnc, Tnfrsf11a, Tnni3k, Tnr, Tom1l1, Tomm40, Tor1b, Tor2a, Tor3a, Tox3, Tpbgl, Tpcn1, Tph2, Tpp1, Tppp, Tpra1, Tpsg1, Traf1, Traf3ip2,
Trank1, Trappc8, Trappc9, Trarg1, Trerf1, Trim11, Trim17, Trim26, Trim31, Trim33, Trim56, Trim62, Trim67, Trim9, Trmt61a, Trmt9b, Trpc3, Trpc7, Trpm3, Trpv1, Tsen15, Tsen54, Tsn, Tspan11, Tspan33,
Tssk2, Ttc39b, Ttc9b, Tti1, Ttl, Ttll1, Ttll11, Tuba1c, Tubb2a-ps2, Tubb3, Tusc2, Twist2, Ube2d1, Ube2e1, Ube2q1, Ube2t, Ube2v1, Ubtd2, Ubxn10, Uck2, Ucn, Umodl1, Unc13a, Unc45b, Unc5a,
Unc79, Unc80, Use1, Usp1, Usp42, Usp47, Usp7, Uvssa, Vat1l, Vgf, Vip, Vipr2, Vmn1r168, Vmn1r2, Vmn1r29, Vmn1r66, Vmn2r12, Vmn2r57, Vps37b, Vrk3, Vstm2l, Vwa5b1, Vwa8, Vwc2l, Wars2,
Wasf1, Wasf2, Wasf3, Wbp2nl, Wdr1, Wdr17, Wdr89, Wdr95, Wfs1, Wipf1, Wnt2b, Wnt3a, Wscd1, Wscd2, Wtap, Wwtr1, Xirp2, Xkr4, Xkr7, Rad51, Yif1a, Yipf5, Yju2, Yju2b, Ywhah,
Yy1, Zbbx, Zbtb18, Zc3h13, Zcchc14, Zdhhc22, Zdhhc25, Zdhhc7, Zfa-ps, Zfand2a, Zfp113, Zfp12, Zfp292, Zfp454, Zfp507, Zfp518a, Zfp521, Zfp579, Zfp599, Zfp638, Zfp661, Zfp672, Zfp689, Zfp704, Zfp706,
Zfp746, Zfp783, Zfp784, Zfp787, Zfp820, Zfp827, Zfp831, Zfp84, Zfp865, Zfp869, Zfp870, Zfp960, Zfp963, Zfp964, Zfp992, Zfpm1, Zfyve1, Zic4, Zkscan2, Zmiz1, Zmynd8, Znhit3, Zp4-ps, Zranb1, Zranb2,
Sp2, Zscan29, Zswim4, Zswim5, Zxdc

Gene list: CHiP REST-21632747
Study: PMID:21632747
